Set: HP_ABNORMAL_EUSTACHIAN_TUBE_MORPHOLOGY
Species: Homo sapiens
Database: MSigDB 2026.2.Hs, Human Phenotype Ontology
Description: Abnormal Eustachian tube morphology. A structural anomaly of the Eustachian tube (ET). The ET is a biomechanical valve between the nasopharynx and the middle ear. Physiologically, it controls the passive adaptation of the middle ear air pressure to the ambient air pressure primarily via direct muscular actions of the soft palate. In the closed state it protects the middle ear. Inadequate function of the ET causes middle ear ventilation disorders. [PMID:34383758]
Exact source: HP:0040115

Members (6):
- NECTIN1 (nectin cell adhesion molecule 1)
- MSX1 (msh homeobox 1)
- WDR26 (WD repeat domain 26)
- TP63 (tumor protein p63)
- TAF11 (TATA-box binding protein associated factor 11)
- IRF6 (interferon regulatory factor 6)
